Gene set: VMRCLCD
Species: Homo sapiens
Database: Harmonizome dataset CCLE Cell Line Gene Mutation Profiles
Description: cell line derived from lung (Cancer Cell Line Encyclopedia)
Set type: cell line
Association: gene-cell line associations by mutation of gene in cell line
Measurement: gene mutation by hybrid capture sequencing

Genes (133):
AAK1, ADAM22, ADAM28, ADAMTS19, ADGRG4, AFF1, AGAP2, AKAP9, AKT2, ALPK1, ALPK2, APBB1IP, ARHGEF12, ARID1A, AURKC, AXIN2, BCR, BIRC6, BRCA1, BRDT, CAD, CARD11, CDC25A, CDK11B, CEP43,
CLTCL1, CNTN5, CREB3L2, CSPG4, CTNNA2, CXCL12, DGKG, DST, EDN1, EP300, EPHA4, EPHA5, EPHA6, EPS15, ERCC3, ETV1, FLNC, FMN2, FN1, GAK, GPR141, GRAMD1B, GRIA3, GRIK1, GUCY2C,
HDAC6, HERC2, HIF1A, IGF1R, ILK, INSRR, JAK1, KAT6B, KDM5A, KLK7, LRP2, LRRK2, MAF, MAML2, MAML3, MAP2K4, MAP3K1, MAP3K14, MAP3K4, MAPK14, MAPKBP1, MATK, MCF2, MCM3AP-AS1, MIEN1,
MLLT6, MUC1, MYLK3, NCAM1, NCOA1, NCOA3, NEXMIF, NFIA, NLRP3, NOTCH2, NPAP1, NPR1, NR1H2, NSD3, PAK5, PAX3, PCDH15, PDE4DIP, PDGFRA, PDK4, PDPK1, PEAK1, PHKG1, PIK3C2G, PIKFYVE,
PREX2, PRKCA, PRKCQ, PRKD1, PRKDC, PTPRT, PTPRU, RECQL4, REM1, RHEB, RIMS2, SACS, SCARA5, SCYL3, SOCS3, STAT1, STK11, STK25, STK31, TCERG1L, TCF21, TEC, TMEM123, TNKS2, TP53,
TP53BP1, TRPM6, TRPS1, TTBK1, TTN, UNC79, VEGFC, XPC
